# isoleucine degradation

Organism: Mus musculus
Source: MouseCyc, ConsensusPathDB

Genes (15):
- Acadsb (acyl-Coenzyme A dehydrogenase, short/branched chain)
- Acat1 (acetyl-Coenzyme A acetyltransferase 1)
- Acat2 (acetyl-Coenzyme A acetyltransferase 2)
- Bcat1 (branched chain aminotransferase 1, cytosolic)
- Bcat2 (branched chain aminotransferase 2, mitochondrial)
- Bckdha (branched chain ketoacid dehydrogenase E1, alpha polypeptide)
- Bckdhb (branched chain ketoacid dehydrogenase E1, beta polypeptide)
- Dbt (dihydrolipoamide branched chain transacylase E2)
- Echs1 (enoyl Coenzyme A hydratase, short chain, 1, mitochondrial)
- Ehhadh (enoyl-Coenzyme A, hydratase/3-hydroxyacyl Coenzyme A dehydrogenase)
- Hsd17b10 (hydroxysteroid (17-beta) dehydrogenase 10)
- Mcee (methylmalonyl CoA epimerase)
- Mmut (methylmalonyl-Coenzyme A mutase)
- Pcca (propionyl-Coenzyme A carboxylase, alpha polypeptide)
- Pccb (propionyl Coenzyme A carboxylase, beta polypeptide)
